Gene set: response to yeast
Species: Homo sapiens
Database: Harmonizome dataset GO Biological Process Annotations 2025
Description: Any process that results in a change in state or activity of a cell or an organism (in terms of movement, secretion, enzyme production, gene expression, etc.) as a result of a stimulus from a yeast species. (Gene Ontology, GO_0001878)
Link: http://amigo.geneontology.org/amigo/term/GO:0001878
Set type: biological process
Association: gene-biological process associations from curated gene annotations
Measurement: association by literature curation

Genes (11):
ADM, ANG, APP, CALCA, CHAMP1, CLEC6A, CLEC7A, CPAMD8, NPY, PLCG2, TAC1
